Ovarian Neoplasms
Homo sapiens, Rat Genome Database disease ontology annotations

Tumors or cancer of the OVARY. These neoplasms can be benign or malignant. They are classified according to the tissue of origin, such as the surface EPITHELIUM, the stromal endocrine cells, and the totipotent GERM CELLS.

Identifier: DOID:9002762
Synonyms: ovarian neoplasm; ovary neoplasm; ovary neoplasms; tumor of the ovary
Parent terms: is a ovarian disease; is a Female Genital Neoplasms; is a Endocrine Gland Neoplasms
Child terms with annotated genes: ovarian benign neoplasm (2); ovarian cancer (12006); Ovarian Granulosa Cell Tumor (1); Thecoma (1)
Further genes annotated only to more specific terms: 11840
Evidence codes: EXP inferred from experiment; IAGP association of genotype and phenotype; IDA direct assay; IEA electronic annotation; IEP expression pattern; IMP mutant phenotype; ISO sequence orthology; TAS traceable author statement

Genes annotated directly (207):
- AKT1 (AKT serine/threonine kinase 1): EXP from CTD PMID:16211241; IAGP from ClinVar PMID:17611497; TAS PMID:18955974
- AKT2: TAS PMID:16847462
- ALOX12B (arachidonate 12-lipoxygenase, 12R type): EXP from CTD PMID:30258081
- ALOX5: EXP from CTD PMID:30258081
- AMH: IEP PMID:19424576
- AMHR2: IEP PMID:19424576
- ANXA3: EXP from CTD PMID:21435174
- AQP3: EXP from CTD PMID:18214481
- AREG: EXP from CTD PMID:15313392; TAS PMID:12370739; ISO PMID:12370739
- ARL11: EXP from CTD PMID:17079447
- ATF3: EXP from CTD PMID:15674352
- ATG5: EXP from CTD PMID:28408137
- ATG7: EXP from CTD PMID:28408137
- ATM: IAGP from ClinVar
- ATP7B: EXP from CTD PMID:12216079 | severity, IEP PMID:12216079
- BABAM1 (BRISC and BRCA1 A complex member 1): EXP from CTD PMID:20852633
- BAP1: EXP from CTD PMID:25231345
- BARD1: IAGP from ClinVar
- BCL2: severity, IEP PMID:18006758
- BCL2L1: IMP PMID:17675586
- BCL9: EXP from CTD PMID:22024689
- BIRC5: EXP from CTD PMID:15970709 | disease progression, IEP PMID:18171606; IEP PMID:18567002
- BNC2: EXP from CTD PMID:20852632
- BRAF (B-Raf proto-oncogene, serine/threonine kinase): IAGP PMID:18060073; IAGP PMID:19955937
- BRCA1: EXP from CTD PMID:10788334; IAGP from ClinVar; IAGP from ClinVar PMID:11102986; 4 more
- BRCA2: EXP from CTD PMID:17688236; IAGP from ClinVar; IAGP from ClinVar PMID:11389159; 3 more | susceptibility, ISO PMID:16964288
- BRIP1 (BRCA1 interacting DNA helicase 1): EXP from CTD PMID:21964575; IAGP from ClinVar; IAGP from ClinVar PMID:16116421; 3 more | susceptibility, IAGP PMID:17342202
- C19orf12: EXP from CTD PMID:21397856
- CADM1: severity, IDA PMID:16532039
- CAMKK2: EXP from CTD PMID:28634229
- CAV1: EXP from CTD PMID:15674352
- CCL5: severity, ISO PMID:20400704
- CCND2: EXP from CTD PMID:17270028 | disease progression, IDA PMID:17270028
- CCNE1: EXP from CTD PMID:21397856 | disease progression, IDA PMID:17647260; IEP PMID:16116079
- CCNH: EXP from CTD PMID:30705370
- CD274: EXP from CTD PMID:17360651
- CD40LG: disease progression, ISO PMID:20400704
- CD44: IEP PMID:18091389
- CD46: IEP PMID:15726105; IMP PMID:12183422 | disease progression, IEP PMID:17214367
- CDH1: EXP from CTD PMID:8075649; IAGP from ClinVar PMID:11747475; IAGP from ClinVar PMID:15235021; 4 more | susceptibility, IAGP PMID:18035404
- CDK2: IAGP PMID:9426687 | disease progression, IEP PMID:11585414
- CDK4: IEP PMID:17692085
- CDKN1A: IEP PMID:9006333
- CDKN1B: EXP from CTD PMID:16391232; ISO PMID:11376116 | disease progression, IEP PMID:15701850
- CDKN2A (cyclin dependent kinase inhibitor 2A): IDA PMID:16773633 | disease progression, IEP PMID:17242700 | severity, IEP PMID:17493241
- CDKN2B: IDA PMID:16000597
- CHEK2: IAGP from ClinVar PMID:10617473 | susceptibility, IAGP PMID:16828850; IAGP PMID:17145815
- CHMP4C: EXP from CTD PMID:23535730
- CRABP2: EXP from CTD PMID:35442568
- CTNNA1: IEP PMID:9522220
- CTNNB1: EXP from CTD PMID:22000491; IAGP from ClinVar PMID:23033978; IAGP from ClinVar PMID:25157968; 1 more | disease progression, IEP PMID:15381903
- CTSLP8: EXP from CTD PMID:34510316
- CXCL8: EXP from CTD PMID:19401270
- CYP1B1: EXP from CTD PMID:17372243
- DESI2: EXP from CTD PMID:21667029
- DLC1: EXP from CTD PMID:15674352
- DNMT1: susceptibility, IAGP PMID:23666104
- DOK1: EXP from CTD PMID:21856257
- DYRK1B: EXP from CTD PMID:20857490
- EDNRA: EXP from CTD PMID:25194819
- EGFR: EXP from CTD PMID:16211241; IEP PMID:18575766 | severity, IEP PMID:19058255
- EPCAM: EXP from CTD PMID:20870202
- ERBB2: EXP from CTD PMID:10897039; IEP PMID:17987122; IEP PMID:18575766
- ERBB3 (erb-b2 receptor tyrosine kinase 3): IEP PMID:18575766 | disease progression, IEP PMID:16896008
- ERBB4: IEP PMID:18575766
- ERCC2: disease progression, IAGP PMID:25881102
- EREG: EXP from CTD PMID:15313392
- EZH2: EXP from CTD PMID:35442568
- FANCF: IDA PMID:16418574 | disease progression, IDA PMID:18414472
- FASN: EXP from CTD PMID:21442130
- FGF1: EXP from CTD PMID:25174399
- FGF8: IEP PMID:11072239
- FGFR2: IEP PMID:11593393
- FHIT: IAGP PMID:9569038
- FLT1: IEP PMID:15350351; IMP PMID:11448924; ISO PMID:11929819
- FOLR1: EXP from CTD PMID:17466904
- FSHR: IAGP PMID:9100567
- GADD45A: EXP from CTD PMID:17474084
- GALNT3: EXP from CTD PMID:34520102
- GPR150: EXP from CTD PMID:17303177
- GRIK2: EXP from CTD PMID:30705370
- GSK3B: severity, IEP PMID:22455883
- HAUS6: EXP from CTD PMID:31043753
- HDAC1: IEP PMID:17387270 | disease progression, IEP PMID:18714364
- HDAC2: IEP PMID:17387270 | disease progression, IEP PMID:18714364
- HDAC6: EXP from CTD PMID:19010849
- HLA-DRB1: IAGP PMID:18561316
- HOXB9: EXP from CTD PMID:27182052
- HOXD1: EXP from CTD PMID:20852632
- HOXD11: EXP from CTD PMID:17303177
- HOXD9: EXP from CTD PMID:26075790
- HRAS: onset, IEP PMID:9641239
- IGFBP3: IEP PMID:17332286 | disease progression, IDA PMID:16445635
- IL11RA: EXP from CTD PMID:11161848
- IL6: EXP from CTD PMID:19401270
- IL6ST: EXP from CTD PMID:11161848
- INHA: IEP PMID:10435065
- ITGA8: EXP from CTD PMID:17303177
- JMJD6: EXP from CTD PMID:30619488
- KANSL1: EXP from CTD PMID:31043753
- KDR: EXP from CTD PMID:35917945; IEP PMID:16835828
- KIT: disease progression, IEP PMID:15033665
- KLK10: EXP from CTD PMID:20686372
- KRAS: EXP from CTD PMID:21372221; IAGP from ClinVar PMID:15696205; IAGP PMID:19430562
- LHCGR: IEP PMID:11994539
- LNPEP: IEP PMID:15907336 | disease progression, IEP PMID:7446622
- LRRC46: EXP from CTD PMID:31043753
- LRRC59: EXP from CTD PMID:30705370
- MACIR: EXP from CTD PMID:30705370
- MAP2K1: IAGP PMID:18060073
- MAP2K2: IAGP PMID:18060073
- MAP2K4: disease progression, ISO PMID:16489030
- MAP3K1: IAGP from ClinVar
- MAPK1: EXP from CTD PMID:16211241
- MAPK3 (mitogen-activated protein kinase 3): EXP from CTD PMID:16211241
- MCPH1: IEP PMID:16872911 | severity, IEP PMID:24830737
- MECOM: EXP from CTD PMID:23770046
- MET: EXP from CTD PMID:20661229
- MGP: IEP PMID:11358798
- MKI67: EXP from CTD PMID:21442130
- MLH1: EXP from CTD PMID:19032668; IAGP from ClinVar PMID:16083711; IAGP from ClinVar PMID:25741868
- MMP2: susceptibility, IAGP PMID:18424416
- MRE11: IAGP from ClinVar PMID:25741868
- MSH2 (mutS homolog 2): EXP from CTD PMID:19032668; IAGP from ClinVar; IAGP from ClinVar PMID:18383312; 2 more
- MSH6: IAGP from ClinVar; IAGP from ClinVar PMID:18269114
- MSLN: EXP from CTD PMID:11751476
- MSR1: disease progression, ISO PMID:17510407
- MT-CYB: IAGP from ClinVar; IAGP from ClinVar PMID:24667782; IAGP from ClinVar PMID:25741868
- MT-TT: IAGP from ClinVar PMID:25741868; IAGP from ClinVar PMID:31965079
- MTOR: EXP from CTD PMID:20138251
- MUC16: EXP from CTD PMID:11706781
- MYC: EXP from CTD PMID:20852632
- NECTIN2: EXP from CTD PMID:23758976
- NME2: EXP from CTD PMID:15674352
- NOTCH2: IAGP from ClinVar PMID:16773578
- NR5A1: EXP from CTD PMID:23291911
- OPCML: EXP from CTD
- PAK1 (p21 (RAC1) activated kinase 1): IAGP PMID:16753589
- PDGFRA: IEP PMID:15791568 | disease progression, IEP PMID:8402626
- PDGFRB: IEP PMID:15791568
- PIK3CA (phosphatidylinositol-4,5-bisphosphate 3-kinase catalytic subunit alpha): EXP from CTD; IAGP from ClinVar; IAGP from ClinVar PMID:15016963; 8 more
- PIK3R1: TAS PMID:16847462
- PLEKHF1: EXP from CTD PMID:21397856
- PMS2: IAGP from ClinVar PMID:24033266
- POP4: EXP from CTD PMID:21397856
- POU5F1: IEP PMID:17413979
- PPP1CC: EXP from CTD PMID:21397856
- PRC1: EXP from CTD PMID:31043753
- PRKN: EXP from CTD; IAGP from ClinVar PMID:12629236; IAGP from ClinVar PMID:12975291; 2 more
- PRTFDC1: EXP from CTD PMID:17303177
- PSMA3-AS1: EXP from CTD PMID:34520102
- PTEN: EXP from CTD PMID:21372221; IAGP from ClinVar; IAGP from ClinVar PMID:10232405; 5 more
- PTGS1: ISO PMID:15867369
- PTGS2 (prostaglandin-endoperoxide synthase 2): IEP PMID:14766256 | disease progression, IEP PMID:18171606
- RAD50: IAGP from ClinVar PMID:25741868
- RAD51C: EXP from CTD PMID:20400964; IAGP from ClinVar; IAGP from ClinVar PMID:20400964; 1 more
- RAD51D: EXP from CTD PMID:21822267
- RASSF1: TAS PMID:12222680
- RB1: IAGP from ClinVar PMID:25741868 | disease progression, IEP PMID:17242700 | susceptibility, IAGP PMID:17047088; ISO PMID:16510568
- RBL2: EXP from CTD PMID:16936753
- RELA: disease progression, IEP PMID:18314621
- SACK1A: EXP from CTD PMID:34931434
- SELENBP1: EXP from CTD PMID:16380993
- SKAP1 (src kinase associated phosphoprotein 1): EXP from CTD PMID:20852632
- SKP2: EXP from CTD PMID:19636294 | disease progression, IEP PMID:16525656
- SLC22A10: EXP from CTD PMID:30705370
- SLC2A1 (solute carrier family 2 member 1): EXP from CTD PMID:20138251
- SLC5A5: EXP from CTD PMID:12489024
- SMAD6: IAGP PMID:11078792
- SMAD7: IAGP PMID:11078792
- SMARCA4: EXP from CTD PMID:24658001; IAGP from ClinVar PMID:25741868
- SOD1 (superoxide dismutase 1): EXP from CTD PMID:16179351
- SOD2 (superoxide dismutase 2): EXP from CTD PMID:16179351
- SPARC: EXP from CTD PMID:19177197; ISO PMID:17951402
- SPDEF: EXP from CTD PMID:18567002
- SPP1: IDA PMID:16428483
- SRSF1: IEP PMID:23748175
- SRSF10: EXP from CTD PMID:21072693
- ST14: IEP PMID:16439987
- STAT3 (signal transducer and activator of transcription 3): EXP from CTD PMID:21909139; IEP PMID:15771796
- STK11: IAGP from ClinVar PMID:25741868
- SULF1: EXP from CTD PMID:17310998
- SULT1A1: IAGP PMID:18497059
- TERC: disease progression, IEP PMID:14532990
- TERT: EXP from CTD PMID:23535731; IEP PMID:10652422; IEP PMID:17273731
- TGFA: TAS PMID:12370739
- TIMP3 (TIMP metallopeptidase inhibitor 3): disease progression, IEP PMID:17009974
- TIPARP: EXP from CTD PMID:20852632
- TLR4: EXP from CTD PMID:21616060
- TNFSF10: EXP from CTD PMID:21616060
- TOP1: EXP from CTD PMID:26207989
- TOP2A: disease progression, IEP PMID:19270648
- TP53: EXP from CTD PMID:30258081; IAGP from ClinVar; IAGP from ClinVar PMID:10389749; 37 more
- TP53BP1: EXP from CTD PMID:30705370
- TP63: EXP from CTD PMID:21266360 | disease progression, IAGP PMID:17998283
- TP73: IAGP PMID:10760569; IEP PMID:11051237 | disease progression, IEP PMID:12928725
- TRIM16: EXP from CTD PMID:35442568
- TRMT11: EXP from CTD PMID:30705370
- TUBB3: EXP from CTD PMID:18497984
- TYMS: EXP from CTD PMID:21795601
- URI1: EXP from CTD PMID:21397856
- VEGFA: disease progression, IAGP PMID:19509553
- WDR77 (WD repeat domain 77): EXP from CTD PMID:22022581
- WNT7A: EXP from CTD PMID:25174399
- XIAP (X-linked inhibitor of apoptosis): EXP from CTD PMID:21442130; IMP PMID:19758744
- YAP1: EXP from CTD PMID:20947521
- ZEB1: EXP from CTD PMID:18622689

Shown not to apply (2):
PHB1, MAP2K7
